glucuronylgalactosylproteoglycan 4-beta-N-acetylgalactosaminyltransferase activity (GO:0047237)
Mus musculus, miEAA, GO Annotations indirect mature

microRNAs (3):
mmu-miR-17-5p, mmu-miR-223-3p, mmu-miR-24-3p
